# nucleic

Organism: Homo sapiens
Source: Harmonizome dataset GeneRIF Biological Term Annotations
Set type: biological term
Association: gene-biological term associations from literature-supported statements describing functions of genes
Measurement: association by literature curation

Genes (56):
AATF AICDA APOBEC3A APOBEC3G BACH2 BRIP1 CGAS DAPK1 DCPS DHX29 FANCA FMR1 FUS HAVCR2 HLA-B HMGB1 HNRNPA1 HNRNPK IFI16 IFIH1 IFIT1 IMPDH1 JAK2 JUN KLK3
LDLR LSM14A MBL2 MDM2 MIR21 MPL MYCN NACA NFKB1 NPM1 NR2F2 NUP98 PCSK9 PIF1 PLAC1 PRNP RAE1 REN RIGI RNASEH1 RTN1 S100B SAMHD1 SARNP TARDBP
TERT TLR3 TLR7 TLR8 TLR9 TSNAX
